# GO0010862 positive regulation of pathway restricted smad protein phosphorylation

Organism: Rattus norvegicus
Source: miEAA, miRWalk GO mature

microRNAs (10):
- rno-miR-382-5p
- rno-miR-30c-5p
- rno-miR-494-3p
- rno-miR-30e-5p
- rno-miR-130a-3p
- rno-miR-30b-5p
- rno-miR-146a-5p
- rno-miR-30a-5p
- rno-miR-29a-3p
- rno-miR-290
